Gene set: PMC6078963-41467 2018 5311 MOESM5 ESM.xlsx-48h OE DOWN Vs ATAC-mgi Database Human Gene
Species: Homo sapiens
Database: Enrichr library Rummagene signatures
Study: PMC6078963
Set type: gene sets mined from supplementary tables of open-access papers
Resource: https://rummagene.com/

Labelled down (1950):
LCP2 POLR2L VSIR IFRD2 MRTO4 SF3A1 DNAJC3 POLE4 ZPR1 NDUFAF2 VAMP8 RRAGA TUSC2 KICS2 TIMM9 RDH13 LGALS9C PMM2 OSTC ATP6AP2 DESI2 EMC2 CPN1 SCX ALDOC
METTL2A ECH1 ATP6V1F AP1S2 SAP18 EAF2 DCXR TRAF4 ALG9 PSMB2 EIF4A3 SLC17A5 PBX1 GALK1 ATXN7 CNOT4 NDUFA11 NAA10 ASPN NEK6 CYRIA EBP PA2G4 UBE2T RBX1
PIN4 TSPO TTL ERO1B HEXA RHOC TMEM263 TSR1 HINT2 ZSWIM7 PFDN1 PGLYRP1 MST1L PAM16 FAM3C NCBP2L NARS2 COX5A TSPAN31 SLC25A40 SYS1 RFC4 SDHB SELENOT DCP1B
RFC2 MRPS18B TCTA ECI1 TIMM17A PRDX4 ZCCHC9 LEPROTL1 GTF2H5 EIF1AY NDUFA12 NDUFS7 LAMTOR5 RBBP4 GBP1 LRRC15 CAV1 POLR3K TEK PRDX5 TBC1D22A MZT2A URM1 HBP1 EGR1
TFPI NIPSNAP3A MRPL46 DTWD2 CCNG1 KRTCAP2 GABARAP IMP3 VPS29 GATD1 ERG BCL7A MRPL51 MRGBP IRAK3 BMP7 COX7A2L SS18 CENPO ERRFI1 UBE2F MVP GMDS MIMS1 TPMT
DKC1 SLC35B3 PPIL1 EIF5B CABLES2 CHTF8 ANAPC10 ITPA SULT1A1 CCDC126 NDC1 MTCH2 SRFBP1 LYRM9 TANGO2 MT-ATP6 AAR2 DDX11L8 BOP1 NAB1 TMCO1 YWHAB SMNDC1 WDR82 MAGOHB
NKX2-3 COQ10B RNASEH1 SLC25A21 NSRP1 RAC1 WDR76 SLC7A7 TRAPPC4 SLC25A16 TMX1 RPEL1 FFAR2 RER1 PSTPIP2 SCAMP3 MMP9 SIVA1 GALNT6 ANAPC11 ECHDC2 CHP2 TEF SPON2 MEAF6
IFI35 CBFA2T3 TIMM13 SF3B6 CDC25A ARF6 ESD SPICE1 DNAL1 GRSF1 FZR1 QDPR CYBA OXA1L LIN37 MYG1 TVP23B HVCN1 TARDBP UST TMX4 LEO1 SUGT1 CBX3 BORA
PSMD3 CLNS1A RPA2 UCP2 HYOU1 TMEM107 SMN1 MAK16 MRPS2 HERPUD1 ITGAE MRPS26 MT-CYB TGIF1 BOLA1 ATP5F1C MED9 SRPRB RPL7L1 CBX8 PWP1 FERMT3 VCPKMT LIN54 FHIT
ITGA2B RPUSD4 CHAF1B PLK1 CBX1 EIF2B2 NENF SULT1A2 BMP5 SELENOK DCUN1D1 PURB COPE SELENOH GRAP2 LAMTOR3 RNF4 TACO1 HOXC6 SF3B4 MRPL35 LMAN1 POLA2 FDX2 CRELD2
POLR2K ELK3 SNRPF SULT1A3 UCK2 TMEM134 GORAB DCAF13 HSPA5 VAMP3 NDUFC2-KCTD14 BUB3 SLC75A1 DRG2 SNRNP48 MZT1 HIGD1A GLOD5 AKR7A2 MGST1 PSTK PRRC1 UBE2M UTP15 ABCF3
NDUFB5 SGTA CCNB2 EIF2S2 NCKAP1L TXN2 VTA1 INSIG1 IL6R BMS1 GEMIN7 MYL1 KTI12 ZRANB2 ZNF706 TMEM14DP RASGEF1B RND3 RCN1 CBLL1 SET ATP5PO HCFC1 GTF2F2 B2M
TXNL4A NCF2 SCPEP1 GNG7 TIPARP FDPS LGALS9 PSMG1 PTGES3 VPS37A CHCHD2 SLIRP YWHAH PSMA1 PLEKHB2 RBBP9 FTH1 STT3A NDUFA2 FLI1 CCDC90B SMIM19 UTP18 GINS1 DUS2
PCYT2 NOL11 METTL4 ALG14 TRAK2 MRPL17 CD63 CORO1A TRUB2 TMEM126A RAD51B TPD52L2 NDUFS4 DNPH1 BGN CYB5A TAMALIN FYB1 TNIP2 MAT2B SERPINF1 EPSTI1 NPM1 NDUFB6 COX11
MRPS16 PGD PRDX1 SP3 DAP MMGT1 HSD17B10 GFM1 AP2S1 NUP88 MED27 RAB5C DEF6 ESM1 BTK FCF1 SWAP70 ZMIZ2 IGFBP1 POLB SPDL1 SLC25A43 RPIA TFG CTSB
CRY1 TCN2 NAA11 PPDPF MUS81 SYAP1 EMC7 DOLPP1 GPR18 AURKAIP1 TM7SF3 PLRG1 GTF2F1 HMGB2 CYP1A1 ATP5MC3 RNF214 GABARAPL3 UBE2D1 SULT1A4 ZFAND6 GNB1 NDUFB8 SAFB TP53INP1
UAP1 MRPL39 ARHGAP4 FAM76B MAP2K6 GNG5B TRAF6 MRPL30 PFDN2 RPA3 CWC15 MRPS18A NAXE POLR3C MED10 TECR MED29 EXOSC1 MIEN1 SURF2 BPNT1 ZFAND3 XPC PSMD9 ALKBH1
NDRG1 NFATC2 POLR1H FAM219A UFM1 AK4 SSR4 MRPL21 CAV2 THOC6 RNMT TMEFF2 TTPA SLCO2B1 ATP6V1C1 IRF7 GGA1 TRAM1 WDR43 LMBRD1 FAM3A GINS2 GEMIN2 ATP5IF1 TFAM
LSM6 ZNG1A TSLIG1 PSAT1 UBE2C CCNYL2 DMAC2 PGRMC1 MRPL52 GPN1 NDUFAF5 VLDLR HIF1A MAPKAPK3 WDR18 RAB1A CHMP4BP1 PTRHD1 CMIP MRPS18C FKBP2 ARV1 ZMYND19 SSBP1 SSNA1
ACY1 SLC25A33 MRPL43 MED7 F13A1 EAF1 EBF3 GLCCI1 IMMP1L TBPL1 MED18 RPAIN PIGQ PAWR TIMM21 PSMA3 DRAM2 UCK1 TMEM69 ZNF503 CHKB HARS1 STX12 CHAC1 ZNF598
HK2 PALM NCBP2 RAB38 ACBD7 BTG3 COMMD4 FARSB RGS4 MMAB NUDT1 CISD2 EDIL3 SNX6 GSR UBTD2 SNX10 TIMMDC1 DBI SRXN1 FTSJ3 EXOSC2 HNRNPAB CCM2L SCAMP2
PYURF PRMT3 IMPA1 CCDC12 MRPL28 CRYL1 NUDT15 TMEM14A GUSB HSPE1 ADAT2 GID8 GJB6 URI1 SRA1 MOB1B SAP30L NDUFB9 CTPS1 MCRIP2 POLE2 SMARCB1 GCNT4 HCK SAMM50
SEC23B POLR2I NCF4 DMAP1 MAU2 PSMD8 RNF24 ESAM DPM3 HSPB8 MTPN BLNK ACOD1 TIMM10 DBR1 TRAPPC5 NCF1 FTSJ1 GAPDHS MRPL20 ZBTB20 HIKESHI DNAJC5 PRPS1 ATP6V0E1
TRMT61A NDUFV2 TSR2 EGR2 CKB SH3BGRL3 RRM2 CDK2 COX20 NUP43 HAUS6 PEF1 DNAL4 MST1 G6PC1 CHCHD4 FGR PPIL3 ADAM8 CLDN9 SLC25A26 CALHM2 SERPINE2 FOXN2 CIAPIN1
CTSS NIPA2 STEEP1 EIF4E AIMP1 MPV17 CCDC28A ABCB9 NDUFA6 UBE2L3 RWDD4 TRMT11 DDT HMOX1 RNPS1 COA3 PFDN6 CFP ALG6 POGLUT1 LCLAT1 MICOS13 NDUFB7 LRRC20 SMIM7
SH3BGRL PRPF31 SLC15A4 GADD45A DPCD ARPC2 NDUFB3 CTSD PRMT5 SNX3 DAP3 POLR2H CDPF1 IKZF1 DERL1 ZDHHC4 BLOC1S1 PSMC6 WAS GTF2B MRPL19 CZIB METRNL TFB2M PSMG3
DCN FAABTP SDHAF3 PDAP1 SNX12 BRIX1 PSMA4 TRIR MRPL54 STX18 RNF115 GTPBP10 RPP40 PMF1 NOP16 CAPRIN1 DHDDS IFRD1 LYSMD2 H2AZ2 NDUFAF1 CTTN SMAD5 PNPO GNAI1
DNAJC15 GOSR1 PHAX PSMG4 H2BC13 ID2 COPZ1 LYVE1 FUCA2 NDUFB11 MTA2 CMTM7 TSTD1 CENPK TRIP13 TBC1D7 PSMB7 NAGA HYPK MRPL18 BCL6 EMC10 TMEM256 PIGB PBDC1
TMEM167A SUMO3 PTGES3L MRPL45 PDHB DUSP7 NCOA5 PDGFB IMMP2L ENOPH1 PHLDA2 PHB1 TRUB1 AGFG1 PEX26 G3BP1 SF3B5 UBE2I SIGMAR1 BCAS2 WDR12 MICOS10 S100A4 SNRNP40 FAM168A
CDIN1 SMS DPH3P1 DCTN3 RRS1 CACYBP SPCS2 COPZ2 RCC2 COMMD3-BMI1 ARPC3 GLB1L PDCD6 POLR3F PLEK NDRG3 TEX261 VEGFD PSME1 ASB12 COX10 HAX1 NGDN ACKR5 UTP11
SLC7A6OS CLPTM1 DYNLT3 CETN3 AKR7A3 FAH SGK1 MYADM PDCD4 DDTL SYVN1 CCZ1 AURKB MRPS11 ABHD3 AS3MT CCDC59 GGPS1 MAD2L1 ITGB1BP1 NOP58 DCTN4 THUMPD1 METTL17 RPF2
PPT2 TUFM PCGF6 HAUS7 CPTP TMEM218 PIM2 CCZ1B PSMD10 TMEM258 COX15 SKA1 DUS4L GATA1 TMEM17 PDSS1 CHMP5 SLC25A14 ARHGDIA IP6K2 ITPRIP PSME2 BUD23 PDZD8 SNRPD1
EIF2B3 EIF6 MRPS24 G3BP2 F2RL2 TPST2 HSPB1 RNF170 MPC1 CHST11 NRROS SRD5A2 SSB SPPL2B TM9SF4 SRP14 HSF2 RGS14 TAF10 MTX2 PEDS1-UBE2V1 CLCF1 FKBP7 CYB561D2 CTSH
TRAPPC2L SERPINE1 CCND2 ARPC4 TMEM120A SNUPN GNPDA1 PIP4P1 TMED9 MRPL38 PXMP4 CREG1 NARS1 PFDN4 H2AZ1 GPR156 SCFD1 SUB1 MANF KPNA2 CAPZB HAUS1 CNMD GM2A MRPL13
TALDO1 ORC6 EXOSC7 ID1 NAA40 TOR4A EOMES PSMB1 RRP36 BANF1 ABCF1 AKIRIN1 AK6 AMY2A BMI1 XRCC4 RNF128 TGFBI CKS1B TMEM39B MZT2B KCTD5 CD151 NDUFA8 LSM3
ST3GAL3 COQ5 GOLT1B DTD1 RUVBL1 RFWD3 TP53 ZNG1B CDV3 MRPL16 CIAO2B GGH ATP6V0E2 GPR84 TMED10 AP5S1 IL21R DNAJC8 LAMTOR4 GBP3 DNAJC19 TUBB2B STX6 RRP7A PIM1
SPRYD4 EBNA1BP2 NUTF2 SNRPD2 SMAD2 REPS2 RCC1L ZNG1C NOL12 LASP1 SETSIP LSM7 GCSH NPC2 RIDA TSG101 PARK7 CDIPT LITAF LSM8 PARN CSNK2A2 PIGF MED6 SLC16A5
CRLS1 HDDC3 B9D1 TOX DPM1 NOC4L EMC4 SDCBP ALG3 AATF SSUH2 CCDC43 BLOC1S6 PSMD14 CREBRF HEMK2 RABAC1 CCDC149 ANAPC16 TAF13 CTHRC1 ARHGAP45 LACC1 DTD2 NOP56
EPHX1 PSMB5 LRRC59 ORMDL1 REEP3 PDIA6 NUAK2 UTP14A RHOA BTBD10 CNBP NUBPL ABHD16A RNASEH2A MFNG AGTRAP GEMIN8 QTRT2 DPH1 REXO2 NAA50 EMG1 CCNYL1 PSMG2 PSMC2
UBE2E2 CNIH1 FAS STMN4 COMMD1 PSMA2 BET1 NCF1C DCLRE1B DTYMK IGFBP7 ZDHHC13 CCR9 SERINC2 GCA TUBA8 SELENOM ABRACL ORMDL2 CD82 RASSF5 MED31 NUDT21 ERGIC3 SDF2L1
TIPRL CALCRL HSPA14 TMEM231 ANGPTL2 CLPP DHFR2 NOAZFP C1QBP FAM32A NAA20 ATP6V1E1 PHYHD1 NXT2 LYRM7 RABIF SPI1 EEF1AKMT1 RNF44 MBD3 UBE2NL C1QC CALU RAB7A PITHD1
QTMAN SS18L2 SUDS3 SLX9 USP14 RFC5 MRPL37 ZNHIT3 PMP22 NKAIN1 AKR1B1 OCIAD1 MRPL44 CD2BP2 SPTSSA MPC2 ELMO1 DHDH NDUFS2 COPS7A MYCT1 AMDHD2 TERB1 PCID2 EIF1
MRPS33 PAGR1 GMFB MRPS35 GCLM RBBP7 SYNCRIP SNX18 CDC42 HNRNPDL PTBP1 TIMM10B CNOT9 CAPN9 ATP5MF LNPK LSM4 MRPL15 ZNG1F UQCRC1 FANCL MSRA RCHY1 GNG2 DHPS
NIFK RBFOX1 SLC9A7 TBCA PPA1 QPCT RRP1B EIF2A UFC1 KRR1 GABARAPL2 PSMC5 CTNNBIP1 TRIB3 GPATCH3 TXNDC17 ACP5 CYRIB GNAI2 TENT4B CRIP1 GNL3 MYL12B WDR83OS DCK
SEMA7A FTMT ATPAF1 CEPT1 SOX18 RARS1 SQSTM1 SPC25 HEY2 ARL5C NUDCD2 NOP10 GLO1 DTWD1 PLAU DYNLT1 RPF1 LSM1 CCDC32 GRINA GFER AMY2B TRAPPC3 CYP24A1 PI15
MYL12A NANS CYC1 LXN CMBL ATXN2L PLGRKT COA5 EXOSC9 RAB34 HLX CBX2 MCFD2 ARRB2 TMEM144 PFKFB3 RIOX2 LYZL1 SNX5 FAM168B EIF3J CEP97 LMAN2 GPATCH11 MAP1LC3B
ARFRP1 IFT27 KXD1 ELP5 ALDH8A1 CHP1 TPRG1 PKM METTL14 MRPL14 TMEM14EP PTP4A1 MRPL9 TACR1 FAHD1 CDKN3 PMF1-BGLAP TOX2 CEP20 ASAP1 EXOSC5 SEC61B TIMM8B MTA3 ATP5PD
PLIN2 MRPS17 COQ9 CFAP20 ETV4 DDX12P TMEM147 SLC35D1 CYBB CBX6 CHMP2A RNF185 ATP5F1D LRP10 PHB2 RNF121 DCTN5 CYTH4 MCU CYB5R2 UQCC6 SLC35B4 PSPH PMPCB RDM1
TMEM229B BORCS7 ABHD4 EMC9 AFF2 FBXO7 SH3BP1 UBA5 CENPN RAP2C EIF4H FIBP NDUFC2 DRAM1 HGH1 RPA1 HM13 DPY30 NUDT5 TOR1B SNAPC2 SDHAF4 DHX16 IL13RA2 FBXO2
PRTG DUS1L WDR46 TAL1 PBK TSN ABCG2 RRP7BP RDH8 EIF4EBP1 TRMT112 LMO2 ESF1 ANGPTL7 RAB10 SULT6B1 LIG1 NDUFA7 MRPL2 ZNG1E MRPS28 CD53 NUDT14 MGST3 MED19
MSANTD3-TMEFF1 PDRG1 MED28 METTL16 CCDC137 KPNA3 BUD31 UBE2G2 YAE1 GINS3 FAF2 RNF103-CHMP3 MED21 STMN1 YIPF5 EED TKFC PDSS2 PPIE COPS4 COX6B1 TMED3 DUSP22 LECT2 LZTS2
GFI1B RPE DDB2 KAZALD1 ZMAT2 JKAMP TMEFF1 GRPEL1 LIPG MAPK14 CHCHD2P9 LTA4H NDUFS5 COX7A2 SLC13A4 PSMD11 BYSL TRIQK GET1 B3GALNT2 SLC22A7 ATG12 SUMO2 FAM117B CCNG2
CREB3 IER3IP1 PRPF40A PPP2CB TMED2 SZRD1 TBC1D16 HEATR3 ELAVL1 PIN1 PTP4A2 DDX11 FEN1 ACTR1B UBE2K LONRF1 MYCBP DNAJC9 LLPH MRPL47 PECAM1 NDUFB10 CARHSP1 C1D DDOST
ZNF704 NOP9 SPRY4 PGRMC2 ACAA2 OSER1 COMMD7 ALG5 PSMC3IP TMEM138 TXNL1 THSD1 RAB5IF RCOR1 SPAG1 RCL1 NIPSNAP2 COMMD9 EXOSC4 ARL1 CBX5 MRPL24 LIMS1 UTP14C TYW5
CMSS1 CDCA8 CLIC1 YEATS4 RWDD1 EMC6 MRPS14 SPG21 ATP5MC2 APIP CHMP3 PSMD13 FLAD1 MRPS10 ATP5MG BRMS1 PDCD2L NDUFB2 HSD3B7 UTP3 ABT1 FBL RELL1 UXT QTRT1
HRAS NUBP1 CDC123 RANGRF GALK2 TMEM203 MAPK11 SUPT4H1 PMP2 RAD18 ELP6 IL10RB SOX7 DUT GBP2 IAH1 TUBG1 MTAP MTERF4 DPH3 BMP4 SUPT20H MYCN MRPL42 RNF126
STX11 NDUFA3 SPTLC2 ISCA2 LPCAT3 POLR3H DNAJC2 GPR183 CIB1 ATIC GAS6 UQCC2 TXN PRELID3B UCHL5 UBE2A BLOC1S2 MOB3C RGS18 DSCC1 MPEG1 PSENEN LYRM4 LRMDA VWA1
MIS12 CCNK PSMA6 UNC50 CAP1 ARMC7 TMEM14B RPS27L NEK7 COX7A2P2 TMBIM4 GPI NKX3-1 IMP4 F2R CSTB ATP6V0C ABI1 TMEM33 ENY2 SDHD ATP6V0B METTL2B GORASP2 TNFAIP3
LZIC MCTS1 UQCRH DNAJB11 PTPN18 POLR2F ANXA11 LAPTM4A ZNF277 CCNYL3 ZFP36L1 POLR1E NDUFS3 HEBP2 NIF3L1 SEC61G IDH3A RAD51AP1 BLCAP CUL2 SMYD4 LGMN MTX1 SRP9 INTS15
PPAT KRI1 RNF20 HEXB TMEM177 PTER SMU1 TOMM40 CFAP70 YIPF4 MOB3A TAF9 SNRPG COX17 AAGAB CHURC1 AMY1C EIF4EBP3 AGTR2 ROMO1 GSTZ1 SPCS1 NME7 UNG ERI1
RHOG ATP6V1G1 TIRAP NOB1 PLPP1 MIS18A XKR9 COX19 POC1B CTBP1 HSBP1 MOB4 ERH UBE2V2 SDHAF2 CTSC MFSD6 MRPL4 STOML1 HDHD2 ZC3HC1 SC5D DDX49 AURKA MAPK1
POLR2C NDUFB4 TIMM22 MPHOSPH10 C2CD4C ARL8B GATA2 NET1 LAMTOR2 CSTF1 PRPF19 ARPC1B CDC37 UQCRHL PSME3 SRP19 FKBP1C GDE1 ATP5PF CWF19L2 CEBPA GRN UQCC1 NIP7 CBLL2
GTF2A2 CMC2 MPPED2 RPP14 VPS26C EIF1AX SEPHS1 NTMT1 TTC32 TMPO NRAS PCDH8 TPST1 CDK5RAP1 SLAIN2 TRAPPC13 NLE1 IFNAR1 STYX CHMP4B NDUFAF3 TCF15 SRSF9 EEF1E1 NOL4L
UBE2L5 HDAC2 MAX SMAD9 TAMM41 ELOC HINT1 ORC5 AKR7L CERS5 MRPS6 LHFPL6 FBXL3 SIX4 NFATC2IP SMIM8 ACOT13 PSMA5 KCNK5 MRPS21 MRPL11 ING4 RBM18 ZFAND2B ELOVL4
RBM12 SNRNP25 RFC3 NUDT9 SLC66A3 NUDC DYNLRB1 ALG12 GPN3 ASF1A USP8 ANAPC5 SKAP2 DENR PAK1IP1 AGAP2 PPP6C ANKRD10 MGAT1 CEBPG RAE1 NR5A2 MRPL57 RNF111 DSN1
TSPAN18 MRPL40 MRPS25 POLE3 LGALS9B DDX39B WDFY1 SDHC DRAP1 UBE2N PLPP5 MRPL48 M6PR UBE2E3 THYN1 MYLIP FKBP11 FXN PSMB3 TRAPPC1 TMBIM6 AQP8 CYYR1 PER2 SLC10A7
PCLAF POLR2D WDR74 MLF1 POLR2E MFAP2 ARL6IP1 BAG1 NAA38 PRPSAP1 DHFR RGCC EWSR1 OTUD6B PTRH2 MAP1LC3A HCCS CENPS DERL2 PON2 PLIN3 NOP2 PPP2CA PUS7 OSGEP
CHCHD10 BRK1 CDK2AP2 RPP21 MID1IP1 GET4 PEDS1 NHP2 UFD1 EGLN1 TMEM70 SLC25A11 IRF2 ZCCHC7 RNF38 UBL5 TAGLN3 RASSF1 SURF6 SNRPGP15 UTP23 TKTL2 SRM HACD3 RAB35
NUP37 SRP54 SLC35F6 FKBP1A UCHL3 ATOX1 NCF1B SLC38A6 INIP YPEL4 TMEM88 ZNF593 HAUS8 PKMYT1 NUBP2 RDH16 GSTK1 SCO1 MRPL27 ALKBH3 CLN8 ELOF1 TCF7L1 CHRAC1 ATG3
LANCL1 SH3KBP1 UQCRQ POLR1C GOLGA7 ZNF703 CHCHD5 AK4P3 SMIM12 ILF2 BLVRB SURF1 PDCD2 YJU2 CENPS-CORT TK2 DDX24 TFEC RRP9 PEX3 SPNS3 PSMD7 ATXN1L MBOAT7 APH1A
SMN2 RIC8A RRM1 MCL1 HTATIP2 EBAG9 KDELR3 SKP1 EMC8 VPS4B UTP4 CNEP1R1 ADD1 PCNA TAGLN SUMF2 GABARAPL1 PAIP2B RPN1 BTF3L4 RASGRP3 RAC2 ACIN1 CNPY3 DYNLT2B
GTF2H4 POLR1D MIX23 FBXO45 BRDT PTPN6 TMEM254 GLMP KGD4 COPS5 BCL7B MACROH2A1 PHLDA1 GLUL GLRX5 PTBP3 CPSF7 SUMO1 AUTS2 MIF SACK1D GSTP1 COMMD3 CHIC2 BDH2
TP53RK OAZ1 KCTD13 NSUN2 YIPF6 MED20 TRIAP1 TMEM9B GPS1 LYSMD3 FGFR1OP2 XTBD1 TVP23C DAD1 CPNE2 GSKIP STOML2 BCAT1 UBE2D3 GNG10 SEC11A SDC4 AMY1A DERPC PSMD2
NDUFA1 AP3S2 MUTYH ADI1 APRT DLGAP4 DIO1 MAD2L1BP RAPH1 VHL ARHGDIB SLC25A20 TMEM230 TMEM14C ARL4A SNAI2 CA6 PRDX6 LSM2 SMIM15 RAB9A PTPMT1 CENPM PET100 PTEN
NDUFAB1 UBE2D2 ALOX5AP SNRPB2 AMY1B LYZL2 WASF3 VMA22 MAP1LC3B2 AUH SMG7 FIS1 TATDN3 SPC24 MT-CO2 DUSP5 SOD2 NDUFA5 COMMD8 GPN2 NIPSNAP3B PRXL2B SEC24A UBL3 GNG5
PARP16 CKS2 EXOSC8 COX6A1 BTG1 KANSL2 CHCHD7 LSM5 NEDD8 TOMM34 GALE DPM2 NDUFS6 SLC39A7 RABGGTB UQCRB ANP32B VBP1 FAM124A ARSA RILPL2 TXNDC12 DDX56 INHBA PRDX3
LCMT1 SEC24C LAMP1 LBH TRMT1 KLF11 TXNDC15 SNRPD3 WDR83 ARL8A EPC2 ANKRD37 MRPL12 TUBA4A TVP23C-CDRT4 CARD9 TAB3 VPS28 ACP6 DRG1 LIN52 DEGS1 LYG2 SFXN4 RCC1
SNRPA1 PDE7A P2RY13 RAB5A USP39 CMTM3 ATP5MGL PARL FOS VKORC1L1 RHBDD1 PQBP1 DNAAF10 PHF5A PARVG LYSET TBCB TRNAU1AP GPX1 DERA GREM2 HAPSTR1 POMP NUDT2 ZFP36L2
